GO term: fumarate metabolic process
Species: Danio rerio
Database: Gene Ontology annotations
Description: The chemical reactions and pathways involving fumarate, the anion of trans-1,2-ethenedicarboxylic acid, the diastereoisomer of maleate. It is a key intermediate in metabolism and is formed in the TCA cycle from succinate and converted into malate.
Identifier: GO:0006106
Synonyms: fumarate metabolism
Parent terms: is a dicarboxylic acid metabolic process
Aspect: biological process
Evidence codes: IBA biological aspect of ancestor; IEA electronic annotation; ISS sequence or structural similarity

Genes annotated directly (1):
- fh (fumarate hydratase): involved in, IEA; ISS; IBA
